Organism: Schizosaccharomyces pombe
Source: Gene Ontology annotations
Aspect: molecular function
Evidence codes: IBA biological aspect of ancestor; IDA direct assay

Genes annotated directly (2):
- tif11 (translation initiation complex factor eIF1A): enables, IDA PMID:17673174
- sce3 (translation initiation factor): enables, IBA

GO term: RNA strand annealing activity
An activity that facilitates the formation of a complementary double-stranded RNA molecule.
Identifier: GO:0033592
Parent terms: is a single-stranded RNA binding; is a catalytic activity, acting on RNA; is a annealing activity
